# regulation of dopamine secretion

Organism: Rattus norvegicus
Source: Gene Ontology annotations
Aspect: biological process
Evidence codes: IDA direct assay; IEA electronic annotation; IMP mutant phenotype; ISO sequence orthology; ISS sequence or structural similarity

Any process that modulates the frequency, rate or extent of the regulated release of dopamine.

Genes annotated directly (17):
- Chrna6 (cholinergic receptor nicotinic alpha 6 subunit): acts upstream of or within, ISS; ISO
- Drd2 (dopamine receptor D2): acts upstream of or within, ISO | involved in, IEA
- Drd3 (dopamine receptor D3): acts upstream of or within, ISO | involved in, IMP PMID:16490190; IEA
- Dtnbp1 (dystrobrevin binding protein 1): involved in, ISS; ISO
- Grm2 (glutamate metabotropic receptor 2): involved in, IMP PMID:30283001
- Htr1b (5-hydroxytryptamine receptor 1B): involved in, IMP PMID:16885935
- Htr2a (5-hydroxytryptamine receptor 2A): involved in, IMP PMID:15999145
- Kcna2 (potassium voltage-gated channel subfamily A member 2): involved in, ISS; IEA; ISO
- Oprl1 (opioid related nociceptin receptor 1): involved in, IMP PMID:23219985
- Pnoc (prepronociceptin): involved in, IMP PMID:23219985
- Prkcb (protein kinase C, beta): involved in, IMP PMID:15647254
- Rab3a (RAB3A, member RAS oncogene family): involved in, IDA PMID:28370453
- Snca (synuclein alpha): acts upstream of or within, ISO | involved in, IEA
- Stx1a (syntaxin 1A): involved in, IMP PMID:7690687
- Syt1 (synaptotagmin 1): involved in, IEA; ISO
- Syt4 (synaptotagmin 4): involved in, IEA; ISO
- Syt7 (synaptotagmin 7): involved in, ISO

Genes annotated directly: acts upstream of or within, ISO (4):
Chrm5, Chrnb2, Sncg, Chrna4

Further genes annotated to more specific terms (16):
- Grm5 (glutamate metabotropic receptor 5)
- Pcp4 (Purkinje cell protein 4)
- Syt11 (synaptotagmin 11)
- Gabbr1 (gamma-aminobutyric acid type B receptor subunit 1)
- Cxcl12 (C-X-C motif chemokine ligand 12)
- C5 (complement C5)
- Oprk1 (opioid receptor, kappa 1)
- Npy2r (neuropeptide Y receptor Y2)
- Rtn4 (reticulon 4)
- Cnr1 (cannabinoid receptor 1)
- Slc18a1 (solute carrier family 18 member A1)
- Myo5a (myosin VA)
- Pink1 (PTEN induced kinase 1)
- Htr6 (5-hydroxytryptamine receptor 6)
- Abat (4-aminobutyrate aminotransferase)
- Entpd1 (ectonucleoside triphosphate diphosphohydrolase 1)

Identifier: GO:0014059
Parent terms: is a regulation of catecholamine secretion
Regulates: regulates dopamine secretion
Child terms with annotated genes: negative regulation of dopamine secretion (8); positive regulation of dopamine secretion (11)
